PMC5468628 F1
Homo sapiens, Enrichr library PFOCR Pathways 2023

Study: PMC5468628
Set type: genes read from a pathway figure of a published paper
Resource: https://pfocr.wikipathways.org/

Genes (20):
BMP4, HESX1, OTX2, GBX2, SIX3, AVP, SOX2, LHX2, SOX3, PROX1, FGF8, NKX2-1, VIP, WNT8B, EN1, LMO4, WNT1, FOXG1, SHH, SIX6
